Pathway: G alpha (z) signalling events
Species: Rattus norvegicus
Database: Reactome, Enrichment Map gene sets
Identifier: 10185445
Note: members projected from human orthologs

Genes (30):
- Adcy1 (adenylate cyclase 1)
- Adcy2 (adenylate cyclase 2)
- Adcy3 (adenylate cyclase 3)
- Adcy4 (adenylate cyclase 4)
- Adcy5 (adenylate cyclase 5)
- Adcy6 (adenylate cyclase 6)
- Adcy7 (adenylate cyclase 7)
- Adcy8 (adenylate cyclase 8)
- Adcy9 (adenylate cyclase 9)
- Adra2a (adrenoceptor alpha 2A)
- Adra2b (adrenoceptor alpha 2B)
- Adra2c (adrenoceptor alpha 2C)
- Gnaz (G protein subunit alpha z)
- Gnb1 (G protein subunit beta 1)
- Gnb2 (G protein subunit beta 2)
- Gnb3 (G protein subunit beta 3)
- Gnb4 (G protein subunit beta 4)
- Gnb5 (G protein subunit beta 5)
- Gng10-ps1 (G protein subunit gamma 10, pseudogene 1)
- Gng11 (G protein subunit gamma 11)
- Gng12 (G protein subunit gamma 12)
- Gng3 (G protein subunit gamma 3)
- Gng4 (G protein subunit gamma 4)
- Gng5 (G protein subunit gamma 5)
- Gng7 (G protein subunit gamma 7)
- Gng8 (G protein subunit gamma 8)
- Gngt1 (G protein subunit gamma transducin 1)
- Rgs16 (regulator of G-protein signaling 16)
- Rgs17 (regulator of G-protein signaling 17)
- Rgs20 (regulator of G-protein signaling 20)
